ZNF326 (zinc finger protein 326)
Homo sapiens, ChEA3 tissue library, ovary

Content: genes co-expressed with the factor in samples of this tissue

Co-expressed genes (300):
NPIPA8, GAB3, DDX31, NANOGNBP3, DPH3P2, SNX18P3, RPS27AP2, TUBGCP5, RPS8P3, AC004893.10, ZNF807P, CTD-3035D6.1, DOCK11P1, MTND2P12, RPS20P24, KCNQ5, GS1-44D20.1, GLRA3, OR52X1P, MYCT1, RP5-827C21.1, PAIP1P1, NOL12, RP11-293A21.2, RP11-506B6.7,
ANKRD13C, DHX9P1, RPL13P4, AC008746.5, PABPC1L2B, RP11-211N8.3, RP4-575N6.2, MTCO3P22, EEF1A1P22, KAT2A, FKBP14, CTD-2014B16.2, EEF1A1P15, RP11-416N13.1, PDE4DIPP4, CTD-2540L5.9, FEM1AP4, CHEK1, ADAM21P1, METTL5, MAST1, NPIPA5, FOXI3, PECR, SLC35G4,
FANCE, SETP4, RP11-388M20.7, RP11-274J7.3, FTH1P23, ATXN1, TPST1, TTC29, NPM1P26, SEC14L5, RP11-578F21.3, ACBD4, CRYGN, CYP7B1, RPL23AP36, CALML4, RALGAPA2, HNRNPA1P14, CFAP46, POU6F1, GIN1, P2RX3, RABL2A, FBXO15, SERINC4,
MTMR14, GAPDHP46, PGAM4, RP11-390M11.1, TMEM256-PLSCR3, MIOX, RALGAPA1P1, ZNF415P1, RPS6P25, SUCLG2P2, KRT18P31, CIRBP, SPDYE9, ZNF286A, HSP90AB3P, KLF17P1, SETD4, LAGE3P1, DENND2D, AC003002.6, FDPSP7, TBC1D32, GS1-124K5.12, GTF3C2, CTD-2521M24.4,
EEF2KMT, LRIG2, EEF1A1P27, RPL5P4, GAPDHP40, TM4SF20, C6orf118, RP11-176H8.1, SHC3, DOK2, RPL7P41, DUOX1, KRT2, SH2D1B, ZBTB35, MTND6P3, DEAF1, GFRA2, ARPC5L, RP11-989E6.13, TRIM13, FTH1P20, HOGA1, RP11-390P2.2, ATP6V1G2,
KHDRBS3, FAN1, KAT8, PTDSS1, MKRN5P, XRRA1, MUC6, SPDYE11, DIAPH1, SMG9, NDUFB4P11, RP4-730K3.3, PODNL1, RNF8, SDF2, PIK3C2B, EEPD1, TRNT1, ERFE, SUZ12P1, MRPL45, DEMA1, CHST5, GDF9, SART3,
PAEP, JPH2, SNX7, AF011889.5, ZNF577, KIF19, RNF122, TRIM71, STEEP1, CLPX, AC096579.13, BBS1, MTO1, AMN1, IFT22, RP11-92K2.2, PRXL2C, ZNF780A, TBC1D8, DBR1, JOSD1, MED18, NOL10, EEF1A1P29, LRRC38,
RPF1, CBX7, CD300A, ZNF821, ZNF347, ZBTB3, FAM184B, CMKLR1, TMEM186, SPDYE10, RP11-849H4.2, SYNJ1, DNAJC12, CLCC1, EEF1A1P3, CCDC40, RBM11, LINC00674, PIGH, DALRD3, NBPF3, RPS11P6, RABGAP1L, CRLF2, ZWILCH,
ZNF555, LGMN, RP11-483G21.3, GPR108, HOPX, TTC31, ZNF333, NFKBIZ, HRNR, CORO2A, RECQL5, SIGLEC15, HAVCR2, VWA5B1, RP11-162G10.1, EEF1A1P30, RPL3P7, DRAXIN, NIPA1, SMIM10L1, SWAP70, SPECC1, SLC52A3, ZNF438, RP1-179P9.3,
PDE4A, AL023806.1, EMG1, SMIM7, SLC25A16, B9D1, GPX1P1, KLHL20, NLRP13, CH17-472G23.4, BCLAF3, RBMXL1, TMEM213, TTLL5, LRRC2, NEURL2, RP11-510I21.1, DNAJC22, ZNF683, FTH1P10, RP11-302B13.5, ICA1L, PMCHL1, PRORSD1P, KLHDC10,
KIAA1755, FASLG, HSP90AA2P, PHF12, ZNF665, MYOZ3, CHEK2, MAP3K6, MTCO1P1, ASB11, RP11-404P21.8, MZF1, CLEC4C, ANKRD23, RFESD, AGO2, FAM227A, DDIT4L, GPRASP3, TREM2, HSF2BP, TLR5, AGER, SLC1A2, PYROXD2,
ZNF3, MAN2B1, PLXNA2, TBC1D3JP, LANCL3, SFXN4, HSP90AA5P, SLC14A2, XKR9, NHLRC3, ZNF267, HTATIP2, RP11-347C12.1, CMSS1, SLC16A6P1, ZNF558, ZNF667, CFAP74, SEPTIN7P9, AC110926.4, HNRNPRP1, RP11-425L10.1, FLJ42102, PDHX, AC003006.7
